Organism: Macaca mulatta
Source: Gene Ontology annotations
Aspect: molecular function
Evidence codes: IEA electronic annotation

Genes annotated directly (1):
- ABCC2 (ATP binding cassette subfamily C member 2): enables, IEA

GO term: bilirubin transmembrane transporter activity
Enables the transfer of bilirubin from one side of a membrane to the other. Bilirubin is a linear tetrapyrrole produced in the reticuloendothelial system from biliverdin and transported to the liver as a complex with serum albumin. In the liver, bilirubin is converted to bilirubin bisglucuronide, which is excreted in the bile.
Identifier: GO:0015127
Parent terms: is a dicarboxylic acid transmembrane transporter activity
